# regulatory ncRNA-mediated heterochromatin formation

Organism: Caenorhabditis elegans
Source: Gene Ontology annotations
Aspect: biological process
Evidence codes: IBA biological aspect of ancestor; IGI genetic interaction; IMP mutant phenotype

A heterochromatin formation-based gene silencing process mediated by a regulatory non-coding RNA molecule that occur before the beginning of trancription.

Genes annotated directly (7):
- nrde-2 (Nuclear exosome regulator NRDE2): involved in, IMP PMID:22231482; IBA
- rde-1 (Piwi domain-containing protein): involved in, IMP PMID:22231482
- rrf-3 (RNA-directed RNA polymerase): involved in, IMP PMID:22231482
- sosi-1 (DNA2/NAM7 helicase helicase domain-containing protein): involved in, IBA
- wago-4 (Argonaute protein wago-4): involved in, IGI with ppw-1, sago-2, sago-1 PMID:22231482
- Y75B8A.31 (FAM172 family protein homolog Y75B8A.31): involved in, IBA
- znfx-1 (NFX1-type zinc finger-containing protein 1 homolog): involved in, IBA

Further genes annotated to more specific terms (1):
tdrd-3

Identifier: GO:0031048
Synonyms: ncRNA-mediated heterochromatin formation; RNA interference-like chromatin silencing; RNA-dependent heterochromatin formation; RNA-mediated chromatin silencing; RNA-mediated transcriptional silencing; RNAi-directed chromatin silencing
Parent terms: is a regulatory ncRNA-mediated gene silencing; is a heterochromatin formation
Child terms with annotated genes: siRNA-mediated heterochromatin formation (1)
